Organism: Rattus norvegicus
Source: Rat Genome Database disease ontology annotations
Further genes annotated only to more specific terms: 2182
Evidence codes: IEP expression pattern; ISO sequence orthology; ISS sequence or structural similarity

Genes annotated directly (3):
- Penk (proenkephalin): IEP PMID:11501038
- Tsc1 (TSC complex subunit 1): ISS from MouseDO
- Flnb (filamin B): ISO PMID:14991055

Disease: spinal disease
A bone disease that is located in the spine.
Identifier: DOID:0060564
Synonyms: spinal diseases
Parent terms: is a bone disease
Child terms with annotated genes: spondylocostal dysostosis (34); atelosteogenesis (2); dropped head syndrome (1); lethal congenital contracture syndrome (12); chronic recurrent multifocal osteomyelitis (10); autosomal recessive cerebral arteriopathy with subcortical infarcts and leukoencephalopathy 2 (1); vertebral hypersegmentation and orofacial anomalies (1); spondyloepimetaphyseal dysplasia (27); acromesomelic dysplasia, Maroteaux type (2); achondrogenesis type IA (1); X-linked spondyloepiphyseal dysplasia tarda (1); autosomal dominant osteopetrosis 2 (1); Klippel-Feil syndrome (8); KBG syndrome (6); spondylosis (6); high grade glioma (1807); spondylitis (44); Platybasia (2); Spinal Curvatures (338); Spinal Osteophytosis (1); Ossification of Posterior Longitudinal Ligament (2); Intervertebral Disc Displacement (18); Spinal Osteochondrosis (3)
